# protein modification by small protein conjugation (GO:0032446)

Organism: Caenorhabditis elegans
Source: WormEnrichr library GO Biological Process AutoRIF Predicted zscore
Set type: genes predicted for the term from their co-expression with genes already linked to it

Genes (200):
dscc-1, cfim-1, natc-3, DY3.8, D1007.4, lmd-1, ZK856.11, C01G5.5, mdt-10, rsp-4, rpb-5, cyn-11, Y57G11C.33, C14C11.7, ZK632.10, F31B9.3, C02B10.4, fem-2, rpn-7, vps-29, F14H3.5, let-70, tag-321, ensa-1, W02D3.4,
gln-6, taf-13, W03F8.4, C16C10.4, C49C3.6, pos-1, C41D11.9, T23F2.5, blos-4, T28D9.4, psf-3, ubc-9, F47D12.9, nyn-2, Y87G2A.18, snrp-3, lin-37, sftb-6, frh-1, rsp-6, D2030.8, lin-54, glb-26, mag-1, plp-1,
W01G7.4, tbp-1, Y11D7A.7, M01E5.3, pigu-1, pal-1, pph-4.2, taf-10, snpn-1, pmlr-1, dnj-23, mvb-12, rnp-1, anat-1, Y37E11AM.2, cyb-1, F26G5.1, ska-1, Y57E12AL.6, ubxn-4, F49C12.11, dhfr-1, otub-1, F07H5.10, rfc-3,
dnc-6, mrg-1, Y73B6BL.23, Y111B2A.2, dlc-1, pigc-1, rpa-2, dvc-1, M01E5.4, saps-1, atp-4, orc-2, spcs-2, dpy-30, emb-1, rpb-10, ZC155.4, ubc-18, ssup-72, bath-41, D1014.4, EEED8.3, K04G7.1, F56F11.4, haps-1,
rpb-6, cyb-2.1, C47B2.2, nabp-1, Y73E7A.6, rbm-22, spat-1, rbx-1, tsp-12, arv-1, sur-6, prom-1, F48C1.5, clec-88, cyy-1, ran-1, pie-1, prx-14, snr-4, cks-1, bud-31, ccm-3, fath-1, rtfo-1, rnf-5,
fndc-1, F48A11.4, slrp-1, Y52E8A.2, mif-3, jhdm-1, pph-6, D2005.7, cyb-3, mei-1, mom-5, R05H5.3, sam-4, tbb-2, grp-1, dib-1, memb-1, K03H1.7, daf-18, Y4C6B.1, C36B1.14, ztf-8, C09G9.1, lsm-1, F25H2.4,
K05C4.7, K07A1.17, act-2, wac-1.2, F22B5.10, raga-1, evl-18, B0205.1, tram-1, C05C10.5, mff-2, W08E12.7, cpsf-4, xpo-2, sao-1, F32D1.7, T04A8.8, pbs-7, Y75D11A.3, htz-1, adbp-1, snr-1, ssna-1, apc-11, W09G3.8,
ZC53.1, fdx-2, air-1, F26F4.5, npp-18, T01C3.2, rpt-4, pqn-51, mob-4, F42A10.5, W06D11.3, tost-1, F09E5.11, rpb-7, hsb-1, rnp-4, T12G3.6, R04F11.3, zipt-9, C02F5.13, F54D10.5, pbs-2, T13F2.2, T27A8.2, Y66D12A.21
